# negative regulation of G2/MI transition of meiotic cell cycle

Organism: Dictyostelium discoideum
Source: Gene Ontology annotations
Aspect: biological process
Evidence codes: IBA biological aspect of ancestor

Any signaling pathway that decreases or inhibits the activity of a cell cycle cyclin-dependent protein kinase to modulate the switch from G2 phase to MI phase of the meiotic cell cycle.

Genes annotated directly (2):
- DDB_G0291133 (WEE1 family protein kinase): involved in, IBA
- DDB_G0291842 (WEE1 family protein kinase): involved in, IBA

Identifier: GO:0110031
Parent terms: is a regulation of G2/MI transition of meiotic cell cycle; is a negative regulation of meiotic cell cycle phase transition; is a negative regulation of cell cycle G2/M phase transition
Regulates: negatively regulates G2/MI transition of meiotic cell cycle
